Chrac-16 (Chromatin accessibility complex 16kD protein)
Drosophila melanogaster, TFLink, small- and large-scale evidence

Targets (4):
CG5757, gw, PlexA, plexA-RB
